Organism: Homo sapiens
Source: Harmonizome dataset HPO Gene-Disease Associations
Set type: phenotype
Association: gene-phenotype associations by mapping disease genes to disease phenotypes
Measurement: association by data aggregation

Genes (9):
IDS CREBBP AHDC1 IDUA DNA2 NFIX TRPV4 SKI HRAS

Gene list: obstructive sleep apnea
A sleep apnea that is characterized by repeated collapse and obstruction of the upper airway during sleep, which results in reduced airflow (hypopnea) or complete airflow cessation (apnea), oxygen desaturation, and arousals from sleep. (Human Disease Ontology, DOID_0050848)
Link: http://compbio.charite.de/hpoweb/showterm?id=HP:0002870
